Organism: Caenorhabditis elegans
Source: Gene Ontology annotations
Aspect: biological process
Evidence codes: IGI genetic interaction; IMP mutant phenotype

Genes annotated directly (5):
- bas-1 (Aromatic-L-amino-acid decarboxylase): involved in, IMP PMID:17611271
- cat-2 (Biopterin-dependent aromatic amino acid hydroxylase family profile domain-containing protein;Tyrosine 3-monooxygenase): involved in, IMP PMID:17611271
- nphp-1 (Nephrocystin-1-like protein): involved in, IGI with nphp-4 PMID:15817158
- nphp-4 (uncharacterized protein): involved in, IGI with nphp-1 PMID:15817158
- sek-1 (Dual specificity mitogen-activated protein kinase kinase sek-1): involved in, IMP PMID:11751572

GO term: turning behavior involved in mating
The sharp ventral turn performed by the male as he approaches either the hermaphrodite head or tail, whilst trying to locate his partner's vulva. Turning occurs via a sharp ventral coil of the male's tail.
Identifier: GO:0034607
Synonyms: turning behavior during mating
Parent terms: is a male mating behavior
